GO term: amino-acid betaine transmembrane transporter activity
Species: Canis lupus familiaris
Database: Gene Ontology annotations
Description: Enables the transfer of betaine from one side of a membrane to the other. Betaine is the N-trimethyl derivative of an amino acid.
Identifier: GO:0015199
Synonyms: betaine transmembrane transporter activity
Parent terms: is a quaternary ammonium group transmembrane transporter activity; is a modified amino acid transmembrane transporter activity
Child terms with annotated genes: glycine betaine:sodium:chloride symporter activity (1)
Aspect: molecular function
Evidence codes: IEA electronic annotation

Genes annotated directly (1):
- SLC22A15 (solute carrier family 22 member 15): enables, IEA

Further genes annotated to more specific terms (1):
SLC6A12
